calcium-independent cell-cell adhesion via plasma membrane cell-adhesion molecules (GO:0016338)
Homo sapiens, miEAA, GO Annotations indirect mature

microRNAs (266):
hsa-let-7a-5p, hsa-let-7b-5p, hsa-let-7c-5p, hsa-let-7d-5p, hsa-let-7e-5p, hsa-let-7f-5p, hsa-let-7g-5p, hsa-let-7i-5p, hsa-miR-1-3p, hsa-miR-10b-3p, hsa-miR-1200, hsa-miR-1224-5p, hsa-miR-1236-3p, hsa-miR-1243, hsa-miR-1252-3p, hsa-miR-125a-5p, hsa-miR-125b-5p, hsa-miR-128-3p, hsa-miR-1285-3p, hsa-miR-1285-5p, hsa-miR-1289, hsa-miR-129-5p, hsa-miR-1294, hsa-miR-1296-3p, hsa-miR-1303,
hsa-miR-1304-3p, hsa-miR-1306-5p, hsa-miR-1324, hsa-miR-1343-3p, hsa-miR-140-3p, hsa-miR-141-5p, hsa-miR-142-3p, hsa-miR-142-5p, hsa-miR-1470, hsa-miR-153-5p, hsa-miR-155-5p, hsa-miR-1587, hsa-miR-16-5p, hsa-miR-1827, hsa-miR-186-5p, hsa-miR-187-5p, hsa-miR-188-5p, hsa-miR-1910-3p, hsa-miR-1976, hsa-miR-202-3p, hsa-miR-206, hsa-miR-2110, hsa-miR-2113, hsa-miR-222-3p, hsa-miR-224-3p,
hsa-miR-224-5p, hsa-miR-23a-5p, hsa-miR-23b-5p, hsa-miR-2467-3p, hsa-miR-2467-5p, hsa-miR-29a-3p, hsa-miR-29b-3p, hsa-miR-302b-5p, hsa-miR-302d-5p, hsa-miR-30b-5p, hsa-miR-3117-5p, hsa-miR-3120-3p, hsa-miR-3125, hsa-miR-3134, hsa-miR-3140-5p, hsa-miR-3144-5p, hsa-miR-3148, hsa-miR-3158-5p, hsa-miR-3166, hsa-miR-3179, hsa-miR-3187-5p, hsa-miR-3188, hsa-miR-3191-3p, hsa-miR-3198, hsa-miR-320a-3p,
hsa-miR-320b, hsa-miR-329-5p, hsa-miR-330-3p, hsa-miR-331-3p, hsa-miR-335-5p, hsa-miR-337-3p, hsa-miR-338-5p, hsa-miR-345-3p, hsa-miR-3620-3p, hsa-miR-3620-5p, hsa-miR-3622b-5p, hsa-miR-3646, hsa-miR-3658, hsa-miR-3667-5p, hsa-miR-3670, hsa-miR-3677-5p, hsa-miR-3688-3p, hsa-miR-375-3p, hsa-miR-376c-3p, hsa-miR-377-5p, hsa-miR-378g, hsa-miR-3915, hsa-miR-3916, hsa-miR-3919, hsa-miR-3925-5p,
hsa-miR-3926, hsa-miR-3927-3p, hsa-miR-3928-3p, hsa-miR-3929, hsa-miR-3942-3p, hsa-miR-3975, hsa-miR-4263, hsa-miR-4271, hsa-miR-4279, hsa-miR-4286, hsa-miR-4294, hsa-miR-4309, hsa-miR-4316, hsa-miR-4319, hsa-miR-4324, hsa-miR-4438, hsa-miR-4457, hsa-miR-4458, hsa-miR-4477b, hsa-miR-4478, hsa-miR-4481, hsa-miR-4487, hsa-miR-4492, hsa-miR-4495, hsa-miR-4498,
hsa-miR-4500, hsa-miR-4514, hsa-miR-452-3p, hsa-miR-4534, hsa-miR-4537, hsa-miR-4635, hsa-miR-4649-3p, hsa-miR-4650-3p, hsa-miR-4652-5p, hsa-miR-4656, hsa-miR-4659a-3p, hsa-miR-4659b-3p, hsa-miR-4663, hsa-miR-4667-3p, hsa-miR-4668-5p, hsa-miR-4675, hsa-miR-4680-3p, hsa-miR-4689, hsa-miR-4692, hsa-miR-4694-3p, hsa-miR-4703-3p, hsa-miR-4710, hsa-miR-4717-5p, hsa-miR-4719, hsa-miR-4722-3p,
hsa-miR-4725-3p, hsa-miR-4732-3p, hsa-miR-4741, hsa-miR-4744, hsa-miR-4745-5p, hsa-miR-4756-3p, hsa-miR-4760-3p, hsa-miR-4797-5p, hsa-miR-484, hsa-miR-485-5p, hsa-miR-486-5p, hsa-miR-491-5p, hsa-miR-5001-5p, hsa-miR-5003-5p, hsa-miR-5008-5p, hsa-miR-5010-3p, hsa-miR-507, hsa-miR-5100, hsa-miR-5189-5p, hsa-miR-5197-3p, hsa-miR-522-3p, hsa-miR-544b, hsa-miR-545-3p, hsa-miR-548a-5p, hsa-miR-548ab,
hsa-miR-548ad-5p, hsa-miR-548ae-5p, hsa-miR-548ak, hsa-miR-548am-5p, hsa-miR-548ap-5p, hsa-miR-548aq-5p, hsa-miR-548ar-5p, hsa-miR-548as-5p, hsa-miR-548au-5p, hsa-miR-548ay-5p, hsa-miR-548b-5p, hsa-miR-548bb-5p, hsa-miR-548c-3p, hsa-miR-548c-5p, hsa-miR-548d-5p, hsa-miR-548h-5p, hsa-miR-548i, hsa-miR-548j-5p, hsa-miR-548n, hsa-miR-548o-5p, hsa-miR-548s, hsa-miR-548u, hsa-miR-548w, hsa-miR-548y, hsa-miR-557,
hsa-miR-5585-5p, hsa-miR-559, hsa-miR-5693, hsa-miR-576-5p, hsa-miR-6086, hsa-miR-6089, hsa-miR-612, hsa-miR-6124, hsa-miR-6126, hsa-miR-613, hsa-miR-619-5p, hsa-miR-642a-5p, hsa-miR-6511a-5p, hsa-miR-6511b-5p, hsa-miR-6514-5p, hsa-miR-6515-3p, hsa-miR-653-3p, hsa-miR-655-5p, hsa-miR-660-3p, hsa-miR-670-5p, hsa-miR-6715b-3p, hsa-miR-6716-5p, hsa-miR-6727-3p, hsa-miR-6729-3p, hsa-miR-6742-3p,
hsa-miR-6746-3p, hsa-miR-6747-3p, hsa-miR-6752-3p, hsa-miR-6758-5p, hsa-miR-6759-3p, hsa-miR-676-5p, hsa-miR-6780b-5p, hsa-miR-6783-3p, hsa-miR-6783-5p, hsa-miR-6801-3p, hsa-miR-6810-3p, hsa-miR-6810-5p, hsa-miR-6811-5p, hsa-miR-6829-5p, hsa-miR-6831-5p, hsa-miR-6838-3p, hsa-miR-6852-5p, hsa-miR-6854-5p, hsa-miR-6856-5p, hsa-miR-6858-5p, hsa-miR-6859-5p, hsa-miR-6860, hsa-miR-6864-5p, hsa-miR-6866-3p, hsa-miR-6875-3p,
hsa-miR-6882-5p, hsa-miR-6884-5p, hsa-miR-7151-3p, hsa-miR-7161-5p, hsa-miR-7515, hsa-miR-758-3p, hsa-miR-759, hsa-miR-762, hsa-miR-7706, hsa-miR-7856-5p, hsa-miR-8066, hsa-miR-8070, hsa-miR-8082, hsa-miR-939-3p, hsa-miR-9500, hsa-miR-98-5p
